Organism: Danio rerio
Source: FishEnrichr library GO Biological Process GeneRIF Predicted zscore
Set type: genes predicted for the term from their co-expression with genes already linked to it

Genes (91):
- ror2 (receptor tyrosine kinase-like orphan receptor 2)
- micall2b (mical-like 2b)
- nanog (nanog homeobox)
- rac1a (Rac family small GTPase 1a)
- lmo7b (LIM domain 7b)
- galnt3 (UDP-N-acetyl-alpha-D-galactosamine:polypeptide N-acetylgalactosaminyltransferase 3 (GalNAc-T3))
- dkc1 (dyskerin pseudouridine synthase 1)
- mapk14a (mitogen-activated protein kinase 14a)
- snai1a (snail family zinc finger 1a)
- asz1 (ankyrin repeat, SAM and basic leucine zipper domain containing 1)
- ddx39ab (DExD-box helicase 39Ab)
- llgl2 (LLGL scribble cell polarity complex component 2)
- dvl2 (dishevelled segment polarity protein 2)
- tdgf1 (teratocarcinoma-derived growth factor 1)
- eomesa (eomesodermin homolog a)
- ncaph (non-SMC condensin I complex, subunit H)
- chd8 (chromodomain helicase DNA binding protein 8)
- gdf9 (growth differentiation factor 9)
- vrtn (vertebrae development associated)
- pak4 (p21 protein (Cdc42/Rac)-activated kinase 4)
- gdf3 (growth differentiation factor 3)
- sass6 (SAS-6 centriolar assembly protein)
- cdh1 (cadherin 1, type 1, E-cadherin (epithelial))
- itpr3 (inositol 1,4,5-trisphosphate receptor, type 3)
- tjp3 (tight junction protein 3)
- pi4kaa (phosphatidylinositol 4-kinase, catalytic, alpha a)
- pip5k1aa (phosphatidylinositol-4-phosphate 5-kinase, type I, alpha, a)
- cyp11a1.1 (cytochrome P450 family 11 subfamily A member 1, tandem duplicate 1)
- rab8a (RAB8A, member RAS oncogene family)
- nucleolin (nucleolin multifunctional protein)
- avd (avidin)
- pnrc2 (proline-rich nuclear receptor coactivator 2)
- atp2b1a (ATPase plasma membrane Ca2+ transporting 1a)
- irag2 (inositol 1,4,5-triphosphate receptor associated 2)
- her5 (hairy-related 5)
- snw1 (SNW domain containing 1)
- anln (anillin, actin binding protein)
- dnmt1 (DNA methyltransferase 1)
- bmb (brambleberry)
- ccnb1 (cyclin B1)
- cdc25b (cell division cycle 25B)
- uhrf1 (ubiquitin-like with PHD and ring finger domains 1)
- chd7 (chromodomain helicase DNA binding protein 7)
- kif5ba (kinesin family member 5B, a)
- ninl (ninein-like)
- polm (polymerase (DNA directed), mu)
- llgl1 (LLGL scribble cell polarity complex component 1)
- smad5 (SMAD family member 5)
- ncapd2 (non-SMC condensin I complex, subunit D2)
- ccne1 (cyclin E1)
- ctcf (CCCTC-binding factor (zinc finger protein))
- desi2 (desumoylating isopeptidase 2)
- foxh1 (forkhead box H1)
- tbp (TATA box binding protein)
- nsmaf (neutral sphingomyelinase (N-SMase) activation associated factor)
- orai1b (ORAI calcium release-activated calcium modulator 1b)
- sox3 (SRY-box transcription factor 3)
- epcam (epithelial cell adhesion molecule)
- axin1 (axin 1)
- tbx16 (T-box transcription factor 16)
- aurka (aurora kinase A)
- lnx2b (ligand of numb-protein X 2b)
- cdt1 (chromatin licensing and DNA replication factor 1)
- tnpo2a (transportin 2a)
- ctnna1 (catenin alpha 1)
- nipblb (NIPBL cohesin loading factor b)
- ccnb2 (cyclin B2)
- ippk (inositol-pentakisphosphate 2-kinase)
- lpar2b (lysophosphatidic acid receptor 2b)
- exoc5 (exocyst complex component 5)
- zap70 (zeta chain of T cell receptor associated protein kinase 70)
- epb41l5 (erythrocyte membrane protein band 4.1 like 5)
- mcu (mitochondrial calcium uniporter)
- hcfc1a (host cell factor C1a)
- ezh2 (enhancer of zeste 2 polycomb repressive complex 2 subunit)
- znf574 (zinc finger protein 574)
- slc43a1a (solute carrier family 43 member 1a)
- slc16a3b (solute carrier family 16 member 3b)
- sall4 (spalt-like transcription factor 4)
- tmprss4a (transmembrane serine protease 4a)
- vox (ventral homeobox)
- plcg1 (phospholipase C, gamma 1)
- asb11 (ankyrin repeat and SOCS box containing 11)
- pou5f3 (POU domain, class 5, transcription factor 3)
- cnot8 (CCR4-NOT transcription complex, subunit 8)
- brd2a (bromodomain containing 2a)
- micall2a (mical-like 2a)
- mylipa (myosin regulatory light chain interacting protein a)
- ctnnb2 (catenin, beta 2)
- dtl (denticleless E3 ubiquitin protein ligase adapter)
- gna13b (G protein subunit alpha 13b)

Gene set: peptidyl-histidine dephosphorylation (GO:0035971)
